Organism: Homo sapiens
Source: Rat Genome Database disease ontology annotations
Evidence codes: IAGP association of genotype and phenotype

Genes annotated directly (1):
- KDF1 (keratinocyte differentiation factor 1): IAGP from ClinVar; IAGP from OMIM; IAGP from ClinVar PMID:25741868; 1 more

Disease: ectodermal dysplasia 12
A hypohidrotic ectodermal dysplasia that has material basis in heterozygous mutation in the KDF1 gene on chromosome 1p36.11.
Identifier: DOID:0111652
Synonyms: ECTD12; ectodermal dysplasia 12, hypohidrotic/hair/tooth/nail type; KDF1-RELATED CONDITION
Parent terms: is a autosomal dominant disease; is a hypohidrotic ectodermal dysplasia
